Organism: Rattus norvegicus
Source: Reactome, Enrichment Map gene sets
Note: members projected from human orthologs

Genes (5):
- Dock3 (dedicator of cyto-kinesis 3)
- Ntrk2 (neurotrophic receptor tyrosine kinase 2)
- Bdnf (brain-derived neurotrophic factor)
- Fyn (FYN proto-oncogene, Src family tyrosine kinase)
- Rac1 (Rac family small GTPase 1)

Pathway: Activated NTRK2 signals through FYN
Identifier: 10186993
